PMC5225790 F11
Homo sapiens, Enrichr library PFOCR Pathways 2023

Study: PMC5225790
Set type: genes read from a pathway figure of a published paper
Resource: https://pfocr.wikipathways.org/

Genes (15):
- BRAF (B-Raf proto-oncogene, serine/threonine kinase)
- HRAS (HRas proto-oncogene, GTPase)
- KRAS (KRas proto-oncogene, GTPase)
- MAP2K1 (mitogen-activated protein kinase kinase 1)
- MAP2K2 (mitogen-activated protein kinase kinase 2)
- MDM2 (MDM2 proto-oncogene)
- NRAS (NRAS proto-oncogene, GTPase)
- PDK1 (pyruvate dehydrogenase kinase 1)
- PPIC (peptidylprolyl isomerase C)
- PTEN (phosphatase and tensin homolog)
- RAF1 (Raf-1 proto-oncogene, serine/threonine kinase)
- RICTOR (RPTOR independent companion of MTOR complex 2)
- SHOC2 (SHOC2 leucine rich repeat scaffold protein)
- SOS1 (SOS Ras/Rac guanine nucleotide exchange factor 1)
- SPRED1 (sprouty related EVH1 domain containing 1)
